Set: MP:0003070 increased vascular permeability
Species: Mus musculus
Database: Enrichr library MGI Mammalian Phenotype 2017
Set type: genes associated with a phenotype

Genes (37):
- Acta2 (actin alpha 2, smooth muscle, aorta)
- Adora2b (adenosine A2b receptor)
- Aggf1 (angiogenic factor with G patch and FHA domains 1)
- Angptl4 (angiopoietin-like 4)
- Ankrd17 (ankyrin repeat domain 17)
- Bmpr2 (bone morphogenetic protein receptor type 2)
- C1qtnf5 (C1q and tumor necrosis factor related protein 5)
- Cav1 (caveolin 1, caveolae protein)
- Cbs (cystathionine beta-synthase)
- Cdh5 (cadherin 5)
- Crim1 (cysteine rich transmembrane BMP regulator 1)
- Cttn (cortactin)
- Gas6 (growth arrest specific 6)
- Gata2 (GATA binding protein 2)
- Gpr17 (G protein-coupled receptor 17)
- Gsn (gelsolin)
- GULOP
- Id1 (inhibitor of DNA binding 1, HLH protein)
- INS
- Krt1 (keratin 1)
- Lrp5 (low density lipoprotein receptor-related protein 5)
- Med1 (mediator complex subunit 1)
- Mmp9 (matrix metallopeptidase 9)
- Ndp (Norrie disease (pseudoglioma) (human))
- Ngf (nerve growth factor)
- Nr1h3 (nuclear receptor subfamily 1, group H, member 3)
- Nt5e (5' nucleotidase, ecto)
- Pdgfrb (platelet derived growth factor receptor, beta polypeptide)
- Pecam1 (platelet/endothelial cell adhesion molecule 1)
- Plac8 (placenta-specific 8)
- Plvap (plasmalemma vesicle associated protein)
- Pros1 (protein S (alpha))
- Ramp2 (receptor (calcitonin) activity modifying protein 2)
- Serping1 (serine (or cysteine) peptidase inhibitor, clade G, member 1)
- Timp1 (tissue inhibitor of metalloproteinase 1)
- Trpm4 (transient receptor potential cation channel, subfamily M, member 4)
- Vldlr (very low density lipoprotein receptor)
